Organism: Homo sapiens
Source: miEAA, NPInter mature

microRNAs (13):
- hsa-miR-1227-3p
- hsa-miR-1248
- hsa-miR-30e-3p
- hsa-miR-3147
- hsa-miR-331-3p
- hsa-miR-367-3p
- hsa-miR-376a-3p
- hsa-miR-376b-3p
- hsa-miR-4308
- hsa-miR-4328
- hsa-miR-578
- hsa-miR-588
- hsa-miR-876-3p

microRNA set: ELOVL7
